immunodeficiency 35
Xenopus tropicalis, Alliance of Genome Resources disease annotations

A primary immunodeficiency disease characterized by increased susceptibility to mycobacterial infection after BCG vaccination and impaired cellular responses to IL-12, IFN-alpha/beta, IL-23, and IL-10 that has material basis in homozygous or compound heterozygous mutation in the TYK2 gene on chromosome 19p13.2.

Identifier: DOID:0111989
Synonyms: autosomal recessive HIES with atypical mycobacteriosis; autosomal recessiv HIES with atypical mycobacteriosis; Hyper-IgE Syndrome with Atypical Mycobacteriosis, Autosomal Recessive; IMD35; susceptibility to infection due to TYK2 deficiency; TYK2 Deficiency
Parent terms: is a autosomal recessive disease; is a hyper IgE syndrome; is a primary immunodeficiency disease
Evidence codes: IEA electronic annotation

Associated genes (1):
- tyk2 (tyrosine kinase 2): implicated via orthology, IEA based on TYK2 (Hsa)
